Organism: Homo sapiens
Source: CellMarker 2.0
Tissue: Lung
Condition: Non-small Cell Lung Cancer

Marker genes (7):
- ALCAM (activated leukocyte cell adhesion molecule): reported as CD166; review (PMID 34272152)
- BIRC5 (baculoviral IAP repeat containing 5): experiment (PMID 34916290)
- KIT (KIT proto-oncogene, receptor tyrosine kinase): reported as CD117; review (PMID 22459349)
- KLF4 (KLF transcription factor 4): experiment (PMID 34916290)
- MKI67 (marker of proliferation Ki-67): experiment (PMID 34916290)
- Nestin: review (PMID 25940879)
- PROM1 (prominin 1): reported as CD133; experiment (PMID 35229026); review (PMID 25940879)

Cell type: Cancer stem cell, Lung, Non-small Cell Lung Cancer
Papers: Targeting a cornerstone of radiation resistance: cancer stem cell. Cancer letters 2012 (PMID 22459349) | Nestin as a marker of cancer stem cells. Cancer science 2015 (PMID 25940879) | ALCAM/CD166: A pleiotropic mediator of cell adhesion, stemness and cancer progression. Cytokine & growth factor reviews 2021 (PMID 34272152) | Volumetric compression develops noise-driven single-cell heterogeneity. Proceedings of the National Academy of Sciences of the United States of America 2021 (PMID 34916290) | Exosomal circSHKBP1 participates in non-small cell lung cancer progression through PKM2-mediated glycolysis. Molecular therapy oncolytics 2022 (PMID 35229026)
